Organism: Homo sapiens
Source: Enrichr library Rummagene kinases
Set type: gene sets mined from supplementary tables of open-access papers
Resource: https://rummagene.com/

Genes (356):
ABCA13, ABCA7, ABCC12, ABCC6, ABHD16B, ACSF2, ACSM5, ACTL6B, ADAM22, ADAMTS12, ADGRA2, ADGRB3, ADGRV1, ADH4, AGO2, AGRN, AHI1, AKAP13, AKR1B10, AKR1B15, AKR1C1, AKR1C2, AKR1C3, AKR1C4, ALK,
ALOX15B, ANO8, AOC1, APBA2, APP, AQP6, ARHGEF39, ARID4B, ASB4, ASIC3, ASIC5, ATG10, ATP9B, ATRNL1, B4GALNT2, BDKRB2, BICC1, BRCA1, BRINP1, BTBD7, C2CD3, CA1, CABYR, CACNA1E, CACNA2D2,
CAND2, CANX, CAVIN4, CCDC80, CCDC88C, CD109, CD96, CDC14A, CDK13, CDK14, CELSR1, CEMIP2, CEP192, CEP89, CFAP44, CGB1, CGB2, CGB3, CGB5, CGB7, CGB8, CHML, CHRDL2, CHRNB4, CLEC14A,
CNNM4, COBL, COL12A1, COL1A2, COL6A5, COQ4, COX5B, CPED1, CPLANE1, CPNE3, CPT1B, CRCP, CSMD1, CSN1S1, CTSC, CWH43, CYB5A, CYP19A1, CYP1A1, CYSRT1, DAB1, DCAF5, DCTN1, DDX10, DDX54,
DEFB128, DHH, DHX34, DIPK1C, DNAH17, DNAJC13, DOP1B, DPH1, DPH7, DZIP1, EFNA1, EIF4G1, ELP3, EMC7, ESRP1, FAM135B, FAU, FBL, FCRLB, FGGY, FLNB, FOCAD, FPGT-TNNI3K, FRMD3, FRMD8,
FRMD8P1, FSIP2, FTSJ3, GAPVD1, GLDN, GMPPA, GOLGB1, GPATCH11, GRK2, GTF2IRD2, GTF2IRD2B, HEATR5A, HERC1, HERC3, HEXD, HHEX, HMGB4, HOMER3, HOXB8, HSF4, IGSF9B, IL17RB, INTU, IQCE, ITGAL,
IZUMO4, JAGN1, JAK2, JUP, KANK4, KANSL2, KCNE1, KCNN4, KDM4C, KIAA1549, KIF26A, KLK12, KNTC1, KTN1, LAMC1, LCOR, LHB, LRBA, LRP2, LRP6, LRRC25, LRTOMT, LSR, LSS, LYST,
MAEL, MAMDC4, MAML3, MAP1A, MAPK13, MAPT, MAST4, MATN1, MBOAT2, MCM6, MCTP2, ME1, MED12L, METTL26, MIX23, MLIP, MSLN, MSRA, MTUS1, MUC4, MYH13, MYH14, MYH2, MYO18B, MYO3A,
NAA20, NAGA, NBAS, NCKAP5, NCKIPSD, NDRG1, NEK1, NLE1, NLGN2, NMUR2, NOTCH2, NSG1, NUBP2, NUP98, OAS3, OBSCN, OLFML2B, OR1L8, OR4Q3, OS9, P2RX7, PALM2AKAP2, PARVG, PATZ1, PCDH1,
PDE9A, PKD1L2, PLA2G12A, PLA2G4D, PLIN5, PNMA8B, PNPLA2, PNPLA5, POLR1E, PPP1R9A, PPP6R2, PRKCD, PRPF40B, PRSS55, PSD3, PTPN13, PTPN18, PTTG1IP, PUS1, R3HCC1, RAD21L1, RALY, RANBP2, RBBP8, RBL2,
RBM19, RECQL5, REX1BD, RIT2, RMC1, RNF25, RSL1D1, RUNDC3A, RYR2, RYR3, S100B, SAMD11, SAMD9L, SCNM1, SCRIB, SCRN3, SDK2, SELENBP1, SEMA3C, SEMA3E, SEPTIN14, SERINC2, SETX, SGSM2, SIGLEC10,
SIGLEC11, SIGLEC16, SLC20A1, SLC22A17, SLC25A40, SLC37A3, SLC9A1, SLFN12, SLFN12L, SNCAIP, SOCS5, SOX30, SP5, SPATA19, SPATA21, SPEF2, SPNS3, SRP68, STAG3, STIL, STOML2, SUPT4H1, SYNE1, SYT6, TAF1,
TAF1L, TAF4, TARS2, TBX15, TBX3, TCF4, TCOF1, TDRD3, TEAD3, TEK, TFEC, TFPI, TGFBR3, TMC3, TMCC3, TMEM184A, TMPRSS9, TNNI3K, TOMT, TP53INP2, TRIM7, TRMT2A, TROAP, TRPV1, TSPYL1,
TSPYL6, TTC24, TTLL13, TTN, TULP1, UBE2G2, UBQLN1, UNC79, UPK3A, URB1, USP36, USP50, VWA5B1, WDFY2, WDR24, WDR3, WDR86, WNT10B, WRAP53, XRRA1, ZAP70, ZDHHC8, ZNF609, ZNF646, ZNG1A,
ZNG1B, ZNG1C, ZNG1E, ZNG1F, ZRANB3, ZSWIM8

Gene list: PMC9306206-12915 2022 1367 MOESM6 ESM.xlsx-Table S7 - ACH-Gene FGFR3
Study: PMC9306206
